Organism: Xenopus laevis
Source: Gene Ontology annotations
Aspect: molecular function
Evidence codes: IDA direct assay; IEA electronic annotation; IPI physical interaction; ISS sequence or structural similarity

Genes annotated directly (8):
- birc5l.L (baculoviral IAP repeat-containing 5 like L homeolog): enables, ISS
- birc5l.S (baculoviral IAP repeat-containing 5 like S homeolog): enables, IPI with UniProtKB:P52301 PMID:18591255
- dvl1.L (dishevelled segment polarity protein 1 L homeolog): enables, IDA (directly positively regulates GTPase activity) PMID:32366678
- hace1.L (HECT domain and ankyrin repeat containing E3 ubiquitin protein ligase 1 L homeolog): enables, ISS
- map3k10.L (mitogen-activated protein kinase kinase kinase 10 L homeolog): enables, IDA PMID:12591241
- ralbp1.S (ralA binding protein 1 S homeolog): enables, IPI with ralb.L PMID:15511640; IPI with ralb.L PMID:9753634; IEA
- rap1gds1.L (RAP1, GTP-GDP dissociation stimulator 1 L homeolog): enables, IPI with ralb.L PMID:9753634
- rap1gds1.S (RAP1, GTP-GDP dissociation stimulator 1 S homeolog): enables, ISS

Genes annotated directly: enables, IEA (97):
cdc42se1.L cdc42se1.S cdc42se2.L cdc42se2.S cdc42se2l.L cdc42se2l.S cse1l.L cse1l.S cyfip1.L cyfip2.S cyria.L cyria.S cyrib.L daam1.L daam1.S daam2.S dennd5a.S dennd5b.L diaph1.L diaph2.L diaph3.L drc4.S evi5.L evi5l.L exph5.S
fmnl1.L fmnl2.L fmnl3.S gga1.L gga1.S gga3.S inf2.L inf2.S ipo11.S ipo13.L ipo13.S ipo4.L ipo5.L ipo5.S ipo7.L ipo7.S ipo8.L ipo9.L ipo9.S iqgap1.L iqgap1.S kpnb1.S pkn1.L pkn2.L pkn2.S
pkn3.L pkn3.S plce1.L rab11fip1.L rab11fip1.S rab11fip2.L rab11fip2.S rab11fip5.L rabgap1.S rabgap1l.L rabgap1l.S ralbp1.L rims1.L rims1.S rims2.L rims3.S rock1.L rock1.S rock2.L rock2.S rph3a.S rph3al.L rph3al.S sytl1.L sytl1.S
sytl2.L sytl2.S sytl3.L sytl4.L sytl4.S sytl5.L sytl5.S tnpo1.L tnpo1.S tnpo2.L tnpo2.S XB5901009.L xpo1.L xpo1.S xpo5.S xpo6.L xpo6.S xpo7.L xpo7.S xpot.S yipf1.L yipf2.S

GO term: small GTPase binding
Binding to a small monomeric GTPase.
Identifier: GO:0031267
Parent terms: is a GTPase binding
